Organism: Mus musculus
Source: Alliance of Genome Resources disease annotations
Evidence codes: IEA electronic annotation

Associated genes (1):
- Klhl7 (kelch-like 7): implicated via orthology, IEA based on KLHL7 (Hsa)

Disease: cold-induced sweating syndrome 3
A cold-induced sweating syndrome that has material basis in homozygous mutation in the KLHL7 gene on chromosome 7p15.
Identifier: DOID:0080331
Synonyms: CISS3; Crisponi/cold-induced sweating syndrome 3; PERCHING; PERCHING syndrome
Parent terms: is a cold-induced sweating syndrome
